Disease: encephalopathy due to defective mitochondrial and peroxisomal fission 1
Species: Mus musculus
Database: Alliance of Genome Resources disease annotations
Description: A syndrome that has material basis in heterozygous mutation in the DNM1L gene, and is characterized by delayed psychomotor development and has symptom hypotonia that may lead to death in childhood.
Identifier: DOID:0070347
Synonyms: DNM1L-RELATED MITOCHONDRIAL DISORDERS; EMPF; EMPF1; ENCEPHALOPATHY, LETHAL, DUE TO DEFECTIVE MITOCHONDRIAL PEROXISOMAL FISSION 1; lethal encephalopathy due to defective mitochondrial and peroxisomal fission; lethal encephalopathy due to defective mitochondrial and peroxisomal fission 1
Parent terms: is a syndrome; is a Encephalopathy due to Defective Mitochondrial and Peroxisomal Fission
Evidence codes: IEA electronic annotation

Associated genes (1):
- Dnm1l (dynamin 1-like): implicated via orthology, IEA based on DNM1 (Sce), DNM1L (Hsa), Drp1 (Dme)
